cytoprotection
Homo sapiens, Harmonizome dataset GeneRIF Biological Term Annotations

Set type: biological term
Association: gene-biological term associations from literature-supported statements describing functions of genes
Measurement: association by literature curation

Genes (42):
- ABCG2 (ATP binding cassette subfamily G member 2 (JR blood group))
- AHR (aryl hydrocarbon receptor)
- AKT1 (AKT serine/threonine kinase 1)
- BCL2 (BCL2 apoptosis regulator)
- BCL2L1 (BCL2 like 1)
- BIRC5 (baculoviral IAP repeat containing 5)
- BLVRA (biliverdin reductase A)
- CANX (calnexin)
- CCN1 (cellular communication network factor 1)
- CD14 (CD14 molecule)
- CD40 (CD40 molecule)
- CD55 (CD55 molecule (Cromer blood group))
- CDKN1A (cyclin dependent kinase inhibitor 1A)
- CYGB (cytoglobin)
- ESR2 (estrogen receptor 2)
- F2R (coagulation factor II thrombin receptor)
- F2RL1 (F2R like trypsin receptor 1)
- GJA1 (gap junction protein alpha 1)
- GSR (glutathione-disulfide reductase)
- GSTP1 (glutathione S-transferase pi 1)
- HBEGF (heparin binding EGF like growth factor)
- HIF1A (hypoxia inducible factor 1 subunit alpha)
- HMOX1 (heme oxygenase 1)
- HSF1 (heat shock transcription factor 1)
- HSPA1A (heat shock protein family A (Hsp70) member 1A)
- HSPA4 (heat shock protein family A (Hsp70) member 4)
- HSPB1 (heat shock protein family B (small) member 1)
- IL1A (interleukin 1 alpha)
- JUND (JunD proto-oncogene, AP-1 transcription factor subunit)
- KEAP1 (kelch like ECH associated protein 1)
- KL (klotho)
- MIF (macrophage migration inhibitory factor)
- NFE2L2 (NFE2 like bZIP transcription factor 2)
- PARP1 (poly(ADP-ribose) polymerase 1)
- PRNP (prion protein (Kanno blood group))
- RXRA (retinoid X receptor alpha)
- SLC5A1 (solute carrier family 5 member 1)
- SREBF2 (sterol regulatory element binding transcription factor 2)
- THBD (thrombomodulin)
- TNF (tumor necrosis factor)
- VEGFA (vascular endothelial growth factor A)
- XAF1 (XIAP associated factor 1)
